Disease: neurodevelopmental disorder with white matter abnormalities and gait disturbance
Species: Xenopus laevis
Database: Alliance of Genome Resources disease annotations
Description: An autosomal recessive intellectual developmental disorder characterized by macrocephaly, global developmental delay, impaired intellectual development, seizures, behavioral abnormalities, hypotonia, and gait disturbance that has material basis in homozygous or compound heterozygous mutation in the FAM177A1 gene on chromosome 14q13.
Identifier: DOID:0070820
Synonyms: NEDWMG
Parent terms: is a autosomal recessive intellectual developmental disorder; is a Neurologic Gait Disorders; is a Nervous System Malformations
Evidence codes: IEA electronic annotation

Associated genes (2):
- fam177a1.L (family with sequence similarity 177 member A1 L homeolog): implicated via orthology, IEA based on FAM177A1 (Hsa)
- fam177a1.S (family with sequence similarity 177 member A1 S homeolog): implicated via orthology, IEA based on FAM177A1 (Hsa)
